GO term: guanidinopropionase activity
Species: Rattus norvegicus
Database: Gene Ontology annotations
Description: Catalysis of the reaction: 3-guanidinopropanoate + H2O = beta-alanine + urea.
Identifier: GO:0047972
Parent terms: is a hydrolase activity, acting on carbon-nitrogen (but not peptide) bonds, in linear amidines
Aspect: molecular function
Evidence codes: IBA biological aspect of ancestor; IEA electronic annotation; ISO sequence orthology; ISS sequence or structural similarity

Genes annotated directly (1):
- Agmat (agmatinase): enables, IEA; ISS; IBA; ISO
